GO term: magnesium ion transmembrane transporter activity
Species: Gallus gallus
Database: Gene Ontology annotations
Description: Enables the transfer of magnesium (Mg) ions from one side of a membrane to the other.
Identifier: GO:0015095
Parent terms: is a metal ion transmembrane transporter activity
Child terms with annotated genes: P-type magnesium transporter activity (1); magnesium:sodium antiporter activity (2)
Aspect: molecular function
Evidence codes: IBA biological aspect of ancestor; IEA electronic annotation; ISS sequence or structural similarity

Genes annotated directly (4):
- CNNM4 (cyclin and CBS domain divalent metal cation transport mediator 4): enables, IBA; IEA
- SLC11A1 (solute carrier family 11 member 1): enables, ISS
- CNNM2 (cyclin and CBS domain divalent metal cation transport mediator 2): enables, IBA; IEA
- MRS2 (MRS2, magnesium transporter): enables, IBA; IEA

Genes annotated directly: enables, IEA (12):
A0A8V0XG22, A0A8V0YTN5, A0A8V0YTP2, LOC769755, NIPA1, NIPA2, NIPAL1, NIPAL2, NIPAL3, NIPAL4, SLC41A1, ZDHHC13

Further genes annotated to more specific terms (2):
- SLC41A3 (solute carrier family 41 member 3)
- TMEM94 (transmembrane protein 94)
